Organism: Homo sapiens
Source: GenCC gene-disease validity submissions

Genes (1):
- CEP55 (centrosomal protein 55): moderate (autosomal recessive, Ambry Genetics); strong (autosomal recessive, Labcorp Genetics (formerly Invitae)) PMID:249088 PMID:251382; supportive (autosomal recessive, Orphanet) PMID:28264986

Disease: multinucleated neurons-anhydramnios-renal dysplasia-cerebellar hypoplasia-hydranencephaly syndrome
Identifier: MONDO:0009359
